Organism: Homo sapiens
Source: Enrichr library Virus-Host PPI P-HIPSTer 2020
Set type: human proteins that interact, or are predicted to interact, with a virus or viral protein
Resource: http://phipster.org/

Genes (21):
AGA, ASRGL1, ATM, BRCA1, CSNK2A1, CTNNB1, ELAVL1, GRB2, NPM1, SRC, STAT1, TASP1, TERF2, TK1, VCP, YWHAB, YWHAE, YWHAG, YWHAH, YWHAQ, YWHAZ

Gene set: Human papillomavirus type 82 E1
